# nuclear chromosome

Organism: Homo sapiens
Source: Gene Ontology annotations
Aspect: cellular component
Evidence codes: IBA biological aspect of ancestor; IDA direct assay; IEA electronic annotation; IMP mutant phenotype; ISS sequence or structural similarity; NAS non-traceable author statement; TAS traceable author statement

A chromosome that encodes the nuclear genome and is found in the nucleus of a eukaryotic cell during the cell cycle phases when the nucleus is intact.

Genes annotated directly (29):
- BIRC5 (baculoviral IAP repeat containing 5): located in, IDA PMID:16322459
- TOP1 (DNA topoisomerase I): colocalizes with, IDA PMID:9049244
- MACROH2A1 (macroH2A.1 histone): located in, IDA PMID:18936163
- PBRM1 (polybromo 1): located in, NAS PMID:11078522
- SLX1A (structure-specific endonuclease subunit SLX1A): located in, IDA PMID:19596236
- SPIDR (scaffold protein involved in DNA repair): is active in, IBA | located in, IDA PMID:23509288
- BAZ1A (bromodomain adjacent to zinc finger domain 1A): is active in, IBA
- TERF2IP (TERF2 interacting protein): located in, TAS PMID:10850490
- SMARCE1 (SWI/SNF related BAF chromatin remodeling complex subunit E1): located in, TAS PMID:9435219
- RAD51 (RAD51 recombinase): located in, IDA PMID:23754376
- TOP2A (DNA topoisomerase II alpha): colocalizes with, IDA PMID:9049244
- BLM (BLM RecQ like helicase): located in, IDA PMID:23509288
- SFR1 (SWI5 dependent homologous recombination repair protein 1): located in, NAS PMID:21252223
- JUN (Jun proto-oncogene, AP-1 transcription factor subunit): located in, TAS PMID:10918580
- HDAC8 (histone deacetylase 8): located in, TAS PMID:10748112
- NCAPD2 (non-SMC condensin I complex subunit D2): colocalizes with, IDA PMID:12138188
- EXOSC9 (exosome component 9): located in, IDA PMID:24105744
- IK (IK cytokine): colocalizes with, IMP PMID:24252166
- EME1 (essential meiotic structure-specific endonuclease 1): is active in, IDA PMID:24813886 | located in, IEA
- SMC2 (structural maintenance of chromosomes 2): located in, IDA PMID:10958694; IEA
- HNRNPU (heterogeneous nuclear ribonucleoprotein U): located in, IDA PMID:11003645
- FIGNL1 (fidgetin like 1): located in, IDA PMID:23754376
- HMGA2 (high mobility group AT-hook 2): located in, ISS
- SLX4 (SLX4 structure-specific endonuclease subunit): located in, IDA PMID:19596236
- PINX1 (PIN2 (TERF1) interacting telomerase inhibitor 1): located in, IDA PMID:19393617
- SPO11 (SPO11 initiator of meiotic double strand breaks): is active in, IBA
- SETX (senataxin): located in, IDA PMID:24105744
- CHD1 (chromodomain helicase DNA binding protein 1): is active in, IDA PMID:9326634
- SWI5 (SWI5 homologous recombination repair protein): located in, NAS PMID:21252223

Genes annotated directly: located in, IEA (6):
- ATRX (ATRX chromatin remodeler)
- E2F1 (E2F transcription factor 1)
- EME2 (essential meiotic structure-specific endonuclease subunit 2)
- MCM2 (minichromosome maintenance complex component 2)
- RPA1 (replication protein A1)
- SMARCB1 (SWI/SNF related BAF chromatin remodeling complex subunit B1)

Complexes and other annotated entities (2):
- SLX1-SLX4 structure-specific endonuclease complex: located in, IDA PMID:19596236
- SWI5-SFR1 recombination accessory factor complex: located in, NAS PMID:21252223

Further genes annotated to more specific terms (206):
ERCC5, MLH1, TIMELESS, ZMIZ2, KAT5, MORF4L1, SMARCAD1, ACTR5, TEX12, RAD1, CPSF6, HDAC2, NEK2, POLD2, DNMT3L, SMARCA5, RRS1, HUS1, PHF12, RAD51C, HORMAD1, CHMP1A, XRCC3, RNF212, TONSL,
KMT2E, MMS22L, POLE4, IHO1, ZNHIT1, SYCE1, NCAPG, INO80B, POLE, TIPIN, SIN3A, RGS12, TTN, POLA1, INO80C, SMCHD1, PRIM2, CHEK1, C14orf39, RNF212B, WAPL, ORC6, ACTL6A, SMARCA4, NIFK,
NOL6, MUS81, PARP1, LRIF1, ING1, SHOC1, TARDBP, SMC1B, TET1, REV1, NUFIP1, FAM9A, RPA2, DMAP1, BCAS2, SYCP1, VPS72, SINHCAF, BRCA2, RBBP4, XPA, TFPT, MACROH2A2, CSNK2A1, AGO3,
SETD5, ACTR8, UCHL5, POLD1, ZRANB3, CDC45, RPA3, SIRT7, SIN3B, MSH4, TRIM24, FKBP6, SMC4, PRIM1, BRMS1L, CDC5L, PCNA, SUN2, ARID4B, C1orf146, POLD3, LRPPRC, TEX11, NFRKB, PLK1,
SYCE3, EP400P1, SYN1, MCM4, ORC4, BRMS1, STAG3, INO80E, M1AP, HSPA2, SAP130, GINS2, RAD50, DMC1, FIRRE, REC114, ORC2, SUV39H1, RAD9A, SAP30L, RUVBL2, YY1AP1, SRSF2, SAP30, FAM9C,
CHRAC1, GINS4, ORC3, PSMC3IP, YY1, SUDS3, RCC1, P3H4, INO80, SYCP2, WDHD1, SYCP2L, HELB, POLE2, OGT, BRD8, SMC3, RPA4, BRD4, ARID4A, HLTF, SRCAP, ADD3, REC8, MCRS1,
SYCE2, TOPBP1, SLC5A8, MEI4, PRPF19, SMARCAL1, HORMAD2, SYCE1L, TREX1, SMC1A, POLA2, CCNB1IP1, HUS1B, GINS1, EP400, SYCP3, MCM6, ING3, PLRG1, UBE2I, H3-4, TRRAP, CARM1, NCAPG2, H2AX,
LRWD1, ACTR6, DHX9, INO80D, RUVBL1, ORC5, POLD4, BAZ1B, MCM10, NCAPH, RAD9B, RAD21, FAM9B, CDX2, MCM5, ORC1, MCM3, CFDP1, TUBG1, RSPH1, HDAC1, ETAA1, BRCA1, GINS3, KASH5,
KIFAP3, POLE3, ING2, ANP32E, MCM7, RBBP7

Identifier: GO:0000228
Parent terms: is a chromosome; part of nuclear lumen
Child terms with annotated genes: condensed nuclear chromosome (82); GINS complex (5); Swr1 complex (15); Barr body (5); nuclear origin of replication recognition complex (8); perichromatin fibrils (7); epsilon DNA polymerase complex (5); nucleolar chromatin (1); Ino80 complex (16); Swi5-Sfr1 complex (2); Slx1-Slx4 complex (2); Set3 complex (2); nuclear replication fork (44); Rpd3L-Expanded complex (2); Sin3-type complex (22); CMG complex (11)
